Organism: Mus musculus
Source: MSigDB 2026.2.Mm, GO biological process

Members (5):
- Fbxo32 (F-box protein 32)
- Kat2a (K(lysine) acetyltransferase 2A)
- Pabpn1l (poly(A)binding protein nuclear 1-like)
- Styx (serine/threonine/tyrosine interaction protein)
- Ttc36 (tetratricopeptide repeat domain 36)

Gene list: GOBP_NEGATIVE_REGULATION_OF_SCF_DEPENDENT_PROTEASOMAL_UBIQUITIN_DEPENDENT_CATABOLIC_PROCESS
negative regulation of SCF-dependent proteasomal ubiquitin-dependent catabolic process
Exact source: GO:0062026
